posterior hypothalamic nucleus
Homo sapiens, Harmonizome dataset TISSUES Text-mining Tissue Protein Expression Evidence Scores

A nucleus of nerve cells in the posterior hypothalamic region, above the lateral and medial nuclei of the mammillary body; it has major brain stem connections via periventricular fibers and the dorsal longitudinal fasciculus. (BRENDA Tissue and Enzyme Source Ontology, BTO_0002461)

Set type: tissue
Association: protein-tissue associations from automated text-mining of biomedical literature
Measurement: association by text-mining

Genes (36):
- NPY (neuropeptide Y)
- ATP6V0C (ATPase H+ transporting V0 subunit c)
- PTH2 (parathyroid hormone 2)
- NOX3 (NADPH oxidase 3)
- ELAVL2 (ELAV like RNA binding protein 2)
- IRX2-DT (IRX2 divergent transcript)
- PYY (peptide YY)
- HCRT (hypocretin neuropeptide precursor)
- TRH (thyrotropin releasing hormone)
- BCHE (butyrylcholinesterase)
- FOS (Fos proto-oncogene, AP-1 transcription factor subunit)
- TECTA (tectorin alpha)
- NTS (neurotensin)
- TXNL4B (thioredoxin like 4B)
- ADRA2A (adrenoceptor alpha 2A)
- IARS1 (isoleucyl-tRNA synthetase 1)
- PITX2 (paired like homeodomain 2)
- TH (tyrosine hydroxylase)
- OPRM1 (opioid receptor mu 1)
- CYBA (cytochrome b-245 alpha chain)
- GAL (galanin and GMAP prepropeptide)
- UCN (urocortin)
- BMI1 (BMI1 proto-oncogene, polycomb ring finger)
- HRH1 (histamine receptor H1)
- FOSB (FosB proto-oncogene, AP-1 transcription factor subunit)
- HRH2 (histamine receptor H2)
- IL1B (interleukin 1 beta)
- HDC (histidine decarboxylase)
- TAC1 (tachykinin precursor 1)
- SST (somatostatin)
- CHAT (choline O-acetyltransferase)
- PNMT (phenylethanolamine N-methyltransferase)
- PTGDS (prostaglandin D2 synthase)
- CRH (corticotropin releasing hormone)
- PDYN (prodynorphin)
- ACHE (acetylcholinesterase (Yt blood group))
